Disease: autosomal recessive limb-girdle muscular dystrophy type 27
Species: Danio rerio
Database: Alliance of Genome Resources disease annotations
Description: An autosomal recessive limb-girdle muscular dystrophy characterized by progressive muscle weakness primarily affecting the lower limbs and resulting in walking difficulty or loss of ambulation that has material basis in homozygous or compound heterozygous mutation in the JAG2 gene on chromosome 14q32.
Identifier: DOID:0061133
Synonyms: LGMDR27; MUSCULAR DYSTROPHY, LIMB-GIRDLE, AUTOSOMAL RECESSIVE 27
Parent terms: is a autosomal recessive limb-girdle muscular dystrophy
Evidence codes: IEA electronic annotation

Associated genes (2):
- jag2a (jagged canonical Notch ligand 2a): implicated via orthology, IEA based on JAG2 (Hsa)
- jag2b (jagged canonical Notch ligand 2b): implicated via orthology, IEA based on JAG2 (Hsa)
